GO0016620 oxidoreductase activity acting on the aldehyde or oxo group of donors nad or nadp as acceptor
Homo sapiens, miEAA, miRWalk GO mature

microRNAs (2):
hsa-miR-1247-5p, hsa-miR-186-5p
